Organism: Homo sapiens
Source: Harmonizome dataset TISSUES Text-mining Tissue Protein Expression Evidence Scores
Set type: tissue
Association: protein-tissue associations from automated text-mining of biomedical literature
Measurement: association by text-mining

Genes (61):
PITX1 PLD4 HOXA3 ST20 MMD NR2F6 SCO2 CLTB AKR1D1 PYM1 CDK2AP1 MAN2C1 HTR1D RAET1E PLAT NBL1 SLC25A16 ALB TDG ADGRV1 HTR1B BOC SLC7A5 RECK HLA-DOB
EXTL3 CRYGD OR4F29 SOD2 NPY DSC3 KLF6 ST14 EN2 DAND5 ARPP21 HTR3A HTN3 NOTCH1 EFNA5 TNFRSF14 GPANK1 CD99 AQP4 EPHA4 RPIA MNX1 THBD SARS1 ALLC
FBXO17 ARG1 ACE MPIG6B NPS GPI FLNA FGF2 FOSB CALCA PRRC2A

Gene set: external carotid artery
In human anatomy, the external carotid artery is a major artery of the head and neck. It arises from the common carotid artery when it bifurcates into the external and internal carotid artery. (BRENDA Tissue and Enzyme Source Ontology, BTO_0004696)
